Disease: cryoglobulinemia
Species: Xenopus laevis
Database: Alliance of Genome Resources disease annotations
Description: A hypersensitivity reaction type IV disease that involves large amounts of cryoglobulins in the blood which become thick or gel-like in cold temperatures.
Identifier: DOID:2917
Synonyms: cryoglobulinemias; cryoimmunoglobulinaemia
Parent terms: is a hypersensitivity reaction type IV disease; is a vascular hemostatic disease; is a Paraproteinemias
Evidence codes: IEA electronic annotation

Associated genes (8):
- tcn2.S (transcobalamin 2 S homeolog): marker via orthology, IEA based on TCN2 (Hsa)
- tcn2.L (transcobalamin 2 L homeolog): marker via orthology, IEA based on TCN2 (Hsa)
- cd86.S (T-lymphocyte activation antigen CD86 S homeolog): marker via orthology, IEA based on CD86 (Hsa)
- cd86.L (T-lymphocyte activation antigen CD86 L homeolog): marker via orthology, IEA based on CD86 (Hsa)
- tnf.S (tumor necrosis factor S homeolog): marker via orthology, IEA based on TNF (Hsa)
- cxcl10.L (C-X-C motif chemokine ligand 10 L homeolog): marker via orthology, IEA based on CXCL10 (Hsa)
- tnf.L (tumor necrosis factor L homeolog): marker via orthology, IEA based on TNF (Hsa)
- cxcl10.S (C-X-C motif chemokine ligand 10 S homeolog): marker via orthology, IEA based on CXCL10 (Hsa)
